# primary congenital glaucoma

Organism: Caenorhabditis elegans
Source: Alliance of Genome Resources disease annotations
Evidence codes: IEA electronic annotation

A glaucoma that is characterized by damage to the optic nerves that reduces peripheral vision and leads to blindness, has material basis in mutation in the MYOC gene and appears before the age of 5 without other associated abnormalities.

Associated genes (2):
- cdk-7 (Cyclin-dependent kinase 7): implicated via orthology, IEA based on KIN28 (Sce)
- R151.1 (Protein kinase domain-containing protein): implicated via orthology, IEA based on TEK (Hsa)

Further genes annotated to more specific terms (3):
lrp-1, tyr-5, tyr-2

Identifier: DOID:0050593
Parent terms: is a monogenic disease; is a physical disorder; is a glaucoma; is a Hereditary Eye Diseases
Child terms with annotated genes: buphthalmos (3); hydrophthalmos (3)
